# positive regulation of mesodermal cell fate specification

Organism: Homo sapiens
Source: Gene Ontology annotations
Aspect: biological process
Evidence codes: IDA direct assay

Any process that activates or increases the frequency, rate or extent of mesoderm cell fate specification.

Genes annotated directly (1):
- WNT3A (Wnt family member 3A): involved in, IDA PMID:20559569

Identifier: GO:0048337
Synonyms: up regulation of mesodermal cell fate specification; up-regulation of mesodermal cell fate specification; upregulation of mesodermal cell fate specification
Parent terms: is a positive regulation of cell fate specification; is a regulation of mesodermal cell fate specification; is a positive regulation of mesodermal cell differentiation
Regulates: positively regulates mesodermal cell fate specification
